# Pleural Mesothelioma

Organism: Homo sapiens
Source: miEAA, HMDD precursor

microRNAs (42):
- hsa-let-7a-5p
- hsa-let-7b
- hsa-let-7e
- hsa-mir-1228
- hsa-mir-125a
- hsa-mir-126
- hsa-mir-144
- hsa-mir-145
- hsa-mir-191
- hsa-mir-193a
- hsa-mir-195
- hsa-mir-203a
- hsa-mir-21
- hsa-mir-221
- hsa-mir-222
- hsa-mir-223
- hsa-mir-23a
- hsa-mir-25
- hsa-mir-26b
- hsa-mir-29a
- hsa-mir-30b
- hsa-mir-30e
- hsa-mir-31
- hsa-mir-32
- hsa-mir-320a
- hsa-mir-335
- hsa-mir-340
- hsa-mir-345
- hsa-mir-34a
- hsa-mir-34b
- hsa-mir-34c
- hsa-mir-423
- hsa-mir-433
- hsa-mir-483
- hsa-mir-484
- hsa-mir-582
- hsa-mir-584
- hsa-mir-595
- hsa-mir-611
- hsa-mir-615
- hsa-mir-7-1
- hsa-mir-885
